P-type ion transporter activity
Saccharomyces cerevisiae S288C, Gene Ontology annotations

Enables the transfer of a solute or solutes from one side of a membrane to the other according to the reaction: ATP + H2O = ADP + phosphate, to directly drive the transport of ions across a membrane. The reaction is characterized by the transient formation of a high-energy aspartyl-phosphoryl-enzyme intermediate.

Identifier: GO:0015662
Synonyms: ATPase activity, coupled to transmembrane movement of ions, phosphorylative mechanism; P-type ATPase activity
Parent terms: is a P-type transmembrane transporter activity
Child terms with annotated genes: P-type calcium transporter activity (2); P-type cadmium transporter activity (3); P-type proton-exporting transporter activity (3); P-type sodium transporter activity (3); P-type potassium transmembrane transporter activity (3); P-type monovalent copper transporter activity (1); P-type manganese transporter activity (1)
Aspect: molecular function
Evidence codes: IEA electronic annotation; IGI genetic interaction; ISS sequence or structural similarity

Genes annotated directly (3):
- ENA2 (Na(+)-exporting P-type ATPase ENA2): enables, IGI with ENA1 PMID:1657642
- PMR1 (Ca(2+)/Mn(2+)-transporting P-type ATPase PMR1): enables, IEA
- YPK9 (putative acid anhydride hydrolase): enables, IEA; ISS PMID:9224683

Further genes annotated to more specific terms (10):
CCC2 ENA1 ENA5 PCA1 PMA1 PMA2 PMC1 VMA16 YCF1 YOR1
